translation initiation factor binding
Arabidopsis thaliana, Gene Ontology annotations

Binding to a translation initiation factor, any polypeptide factor involved in the initiation of ribosome-mediated translation.

Identifier: GO:0031369
Parent terms: is a protein binding
Child terms with annotated genes: eukaryotic initiation factor eIF2 binding (2)
Aspect: molecular function
Evidence codes: IBA biological aspect of ancestor; IEA electronic annotation

Genes annotated directly: enables, IBA (5):
- AT3G07920 (Translation initiation factor IF2/IF5)
- AT5G01940 (eukaryotic translation initiation factor 2B family protein / eIF-2B family protein)
- EIF2 BETA (eukaryotic translation initiation factor 2 beta subunit)
- GLE1 (nucleoporin GLE1-like protein)
- NRPB4 (RNA polymerase II, Rpb4, core protein)

Genes annotated directly: enables, IEA (5):
AT1G49015, EIF3B-2, EIF3C, TIF3B1, TIF3C2

Genes annotated directly: enables, IEA; IBA (4):
- AT2G34970 (Trimeric LpxA-like enzyme)
- AT3G02270 (Trimeric LpxA-like enzyme)
- EIF2 (eukaryotic translation initiation factor 2)
- AT4G18300 (Trimeric LpxA-like enzyme)

Further genes annotated to more specific terms (2):
- AT1G36730 (Translation initiation factor IF2/IF5)
- AT1G77840 (Translation initiation factor IF2/IF5)
